Organism: Homo sapiens
Source: Gene Ontology annotations
Aspect: molecular function
Evidence codes: EXP inferred from experiment; IBA biological aspect of ancestor; IDA direct assay; IEA electronic annotation; IMP mutant phenotype; ISS sequence or structural similarity; TAS traceable author statement

Genes annotated directly (14):
- FIG4 (FIG4 phosphoinositide 5-phosphatase): enables, IEA
- MTM1 (myotubularin 1): enables, IDA PMID:10900271; EXP PMID:11001925; EXP PMID:12646134; EXP PMID:12847286; 4 more
- MTMR1 (myotubularin related protein 1): enables, IDA PMID:11733541; IDA PMID:27018598; TAS; ISS; 2 more
- MTMR14 (myotubularin related protein 14): enables, IDA PMID:17008356; TAS; IEA; IBA
- MTMR2 (myotubularin related protein 2): enables, IDA PMID:11302699; EXP PMID:11733541; IDA PMID:12668758; IDA PMID:14690594; 4 more
- MTMR3 (myotubularin related protein 3): enables, IDA PMID:10900271; IDA PMID:11676921; TAS; IEA; 1 more
- MTMR4 (myotubularin related protein 4): enables, IDA PMID:11302699; IDA PMID:20736309; IMP PMID:31543504; TAS; 2 more
- MTMR6 (myotubularin related protein 6): enables, EXP PMID:19038970; IDA PMID:22647598; TAS; IBA; 1 more
- MTMR7 (myotubularin related protein 7): enables, TAS; IEA; ISS; IBA
- MTMR8 (myotubularin related protein 8): enables, EXP PMID:22647598; IDA PMID:22647598; IBA; IEA
- PTEN: enables, IDA PMID:9811831
- SACM1L: enables, TAS; IEA; ISS
- SYNJ1 (synaptojanin 1): enables, IDA PMID:10224048; IDA PMID:18093523; IDA PMID:23804563; TAS; 1 more
- SYNJ2 (synaptojanin 2): enables, TAS; ISS; IEA

GO term: phosphatidylinositol-3-phosphate phosphatase activity
Catalysis of the reaction: 1-phosphatidyl-1D-myo-inositol 3-phosphate + H2O = 1-phosphatidyl-1D-myo-inositol + phosphate.
Identifier: GO:0004438
Synonyms: phosphatidylinositol-3-phosphatase activity
Parent terms: is a phosphatidylinositol monophosphate phosphatase activity
